# type B pancreatic cell proliferation

Organism: Canis lupus familiaris
Source: Gene Ontology annotations
Aspect: biological process
Evidence codes: ISS sequence or structural similarity

The multiplication or reproduction of pancreatic B cells, resulting in the expansion of an pancreatic B cell population. Pancreatic B cell are cells of the pancreas that secrete insulin.

Genes annotated directly (1):
- BGLAP (bone gamma-carboxyglutamate protein): involved in, ISS

Identifier: GO:0044342
Synonyms: pancreatic B cell proliferation; pancreatic beta cell proliferation
Parent terms: is a epithelial cell proliferation
